Organism: Homo sapiens
Source: miEAA, miRTarBase mature

microRNAs (1):
- hsa-miR-124-3p

microRNA set: DSCAML1
